Organism: Homo sapiens
Source: miEAA, NPInter precursor

microRNAs (1):
hsa-mir-194-2

microRNA set: MIR155HG
